Organism: Xenopus laevis
Source: Gene Ontology annotations
Aspect: molecular function
Evidence codes: IEA electronic annotation

Genes annotated directly (1):
- tyw2.L (tRNA wybutosine-synthesizing protein 2 L homeolog): enables, IEA

GO term: tRNA 4-demethylwyosine alpha-amino-alpha-carboxypropyltransferase activity
Catalysis of the reaction: S-adenosyl-L-methionine + 4-demethylwyosine37 in tRNAPhe = 5'-S-methyl-5'-thioadenosine + H+ + 7-[(3S)-3-amino-3-carboxypropyl]-4-demethylwyosine37 in tRNAPhe.
Identifier: GO:0102522
Parent terms: is a transferase activity, transferring alkyl or aryl (other than methyl) groups; is a catalytic activity, acting on a tRNA
